drug withdrawal response variant
Caenorhabditis elegans, WormBase phenotype annotations

Any variation in the state or activity of an organism as a result of abrupt discontinuation or decreased dosage of a drug, compared to control.

Identifier: WBPhenotype:0001842
Parent terms: is a drug response variant

Genes whose perturbation gives this phenotype (5):
- tph-1 (Biopterin-dependent aromatic amino acid hydroxylase family profile domain-containing protein): (allele) WBPaper00033168
- ser-7 (G-protein coupled receptors family 1 profile domain-containing protein): (allele) WBPaper00033168
- ser-1 (G-protein coupled receptors family 1 profile domain-containing protein): (allele) WBPaper00033168
- ZK1290.18 (ncRNA): (allele) WBPaper00033168
- unc-86 (Transcription factor unc-86): (allele) WBPaper00033168
